# Adenosquamous carcinoma

Organism: Homo sapiens
Source: Enrichr library DisGeNET
Set type: genes associated with a disease
Resource: https://www.disgenet.org

Genes (54):
ALK, CD82, CDX1, CDX2, CKAP4, CRTC1, CUX1, DSP, EGFR, EML4, ERBB2, FBLIM1, FGFR1, FLT1, GOPC, HCLS1, HES1, HLA-C, IL2RB, ILK, KDR, KHSRP, KIT, KRAS, KRT18,
KRT5, KRT7, LMO4, MAML2, MIR205, MST1, MST1R, NACC1, NQO1, NR4A2, PDGFRA, PIK3CA, PRDX1, PSIP1, PTEN, RASSF1, ROS1, RPE65, SART3, SCN1A, SIGLEC7, TGFBR2, TNFRSF1B, TP53, TP63,
TYMS, UVRAG, XRCC1, ZNF582
